Organism: Escherichia coli K-12
Source: Gene Ontology annotations
Aspect: molecular function
Evidence codes: IBA biological aspect of ancestor; IMP mutant phenotype

Genes annotated directly (1):
- RdsA: enables, IMP PMID:39078675; IBA

Further genes annotated to more specific terms (3):
dusA, dusB, dusC

GO term: RNA dihydrouridine synthase activity
Catalysis of the reaction: RNA-uracil + NAD(P)+ = RNA-dihydrouridine + NAD(P)H + H+.
Identifier: GO:0106413
Parent terms: is a oxidoreductase activity, acting on the CH-CH group of donors, NAD or NADP as acceptor
Child terms with annotated genes: tRNA dihydrouridine synthase activity (3); mRNA dihydrouridine synthase activity (1)
